segmentation
Rattus norvegicus, Gene Ontology annotations

The regionalization process that divides an organism or part of an organism into a series of semi-repetitive parts, or segments, often arranged along a longitudinal axis.

Identifier: GO:0035282
Parent terms: is a regionalization
Child terms with annotated genes: somitogenesis (71); blastoderm segmentation (22); segment specification (16); central nervous system segmentation (5); brain segmentation (3); trunk segmentation (4)
Aspect: biological process
Evidence codes: IEA electronic annotation; ISO sequence orthology

Genes annotated directly (3):
- Acd (ACD, shelterin complex subunit and telomerase recruitment factor): acts upstream of or within, ISO
- Dvl2 (dishevelled segment polarity protein 2): involved in, IEA; ISO
- Psen1 (presenilin 1): acts upstream of or within, ISO

Further genes annotated to more specific terms (103):
- Hoxa2 (homeobox A2)
- Meox2 (mesenchyme homeobox 2)
- Osr1 (odd-skipped related transcription factor 1)
- Irx2 (iroquois homeobox 2)
- Nle1 (notchless homolog 1)
- Taf10 (TATA-box binding protein associated factor 10)
- Lhx1 (LIM homeobox 1)
- Rbpj (recombination signal binding protein for immunoglobulin kappa J region)
- Mllt3 (MLLT3, super elongation complex subunit)
- Myf5 (myogenic factor 5)
- Smad3 (SMAD family member 3)
- Foxc1 (forkhead box C1)
- Prkdc (protein kinase, DNA-activated, catalytic subunit)
- Med12 (mediator complex subunit 12)
- Bmpr1a (bone morphogenetic protein receptor type 1A)
- Tbxt (T-box transcription factor T)
- Egr2 (early growth response 2)
- Plxna2 (plexin A2)
- Crb2 (crumbs cell polarity complex component 2)
- Pld6 (phospholipase D family, member 6)
- Smad4 (SMAD family member 4)
- Abi1 (abl-interactor 1)
- Ppp2r3a (protein phosphatase 2, regulatory subunit B'', alpha)
- Epb41l5 (erythrocyte membrane protein band 4.1 like 5)
- Sema3c (semaphorin 3C)
- Tdrd7 (tudor domain containing 7)
- Axin2 (axin 2)
- Kdm6a (lysine demethylase 6A)
- Palb2 (partner and localizer of BRCA2)
- Lfng (LFNG O-fucosylpeptide 3-beta-N-acetylglucosaminyltransferase)
- Myf6 (myogenic factor 6)
- Ripply2 (ripply transcriptional repressor 2)
- Ripply1 (ripply transcriptional repressor 1)
- Gdf3 (growth differentiation factor 3)
- Tbx3 (T-box transcription factor 3)
- Foxc2 (forkhead box C2)
- Frs2 (fibroblast growth factor receptor substrate 2)
- Msgn1 (mesogenin 1)
- Hes5 (hes family bHLH transcription factor 5)
- Tdrd6 (tudor domain containing 6)
- Meox1 (mesenchyme homeobox 1)
- Zeb2 (zinc finger E-box binding homeobox 2)
- Poglut1 (protein O-glucosyltransferase 1)
- Pofut1 (protein O-fucosyltransferase 1)
- Rplp1 (ribosomal protein lateral stalk subunit P1)
- Irx1 (iroquois homeobox 1)
- Tifab (TIFA inhibitor)
- Fzd5 (frizzled class receptor 5)
- Ror2 (receptor tyrosine kinase-like orphan receptor 2)
- Tmed2 (transmembrane p24 trafficking protein 2)
- Tdrd5 (tudor domain containing 5)
- Cobl (cordon-bleu WH2 repeat protein)
- Wnt5a (Wnt family member 5A)
- Nkx3-1 (NK3 homeobox 1)
- Ifitm1 (interferon induced transmembrane protein 1)
- Tbx6 (T-box transcription factor 6)
- Wt1 (WT1 transcription factor)
- Sfrp1 (secreted frizzled-related protein 1)
- Irx3 (iroquois homeobox 3)
- Lef1 (lymphoid enhancer binding factor 1)
- Sfrp2 (secreted frizzled-related protein 2)
- Nrp1 (neuropilin 1)
- Nrarp (Notch-regulated ankyrin repeat protein)
- Dll3 (delta like canonical Notch ligand 3)
- Ttn (titin)
- LOC100360522 (ribosomal protein P1-like)
- Mesp1 (mesoderm posterior bHLH transcription factor 1)
- Nrp2 (neuropilin 2)
- Tbx18 (T-box transcription factor 18)
- Wnt3a (Wnt family member 3A)
- Tcf15 (transcription factor 15)
- Pax1 (paired box 1)
- Xrcc2 (X-ray repair cross complementing 2)
- Kat2a (lysine acetyltransferase 2A)
- Foxf1 (forkhead box F1)
- Tp53 (tumor protein p53)
- Mafb (MAF bZIP transcription factor B)
- Otx2 (orthodenticle homeobox 2)
- Psen2 (presenilin 2)
- Neurog1 (neurogenin 1)
- Mtf2 (metal response element binding transcription factor 2)
- Sema3a (semaphorin 3A)
- Zic3 (Zic family zinc finger 3)
- Tcf7l1 (transcription factor 7 like 1)
- Pcsk6 (proprotein convertase subtilisin/kexin type 6)
- Ep300 (EP300 lysine acetyltransferase)
- Pcdh8 (protocadherin 8)
- Mesp2 (mesoderm posterior bHLH transcription factor 2)
- Hes7 (hes family bHLH transcription factor 7)
- Foxb1 (forkhead box B1)
- Zic2 (Zic family zinc finger 2)
- Foxa2 (forkhead box A2)
- Tasor (transcription activation suppressor)
- Atm (ATM serine/threonine kinase)
- Mib1 (MIB E3 ubiquitin protein ligase 1)
- Dkk1 (dickkopf WNT signaling pathway inhibitor 1)
- Dll1 (delta like canonical Notch ligand 1)
- Nckap1 (NCK-associated protein 1)
- Lrp6 (LDL receptor related protein 6)
- Cripto (cripto, EGF-CFC family member)
- Tigd5 (tigger transposable element derived 5)
- Tcap (titin-cap)
- Sema3f (semaphorin 3F)
